Organism: Homo sapiens
Source: Harmonizome dataset GO Biological Process Annotations 2015
Set type: biological process

Genes (84):
ACD, ADA, ADORA1, ADRA2A, ARRDC3, AVPR2, BCL10, BCL2, CALCA, CARTPT, CCL19, CCL21, CCL3, CCR5, CCR7, CD38, CD74, CHERP, COMT, CSK, CXCR2, DDIT3, DRD2, EPO, ERCC1,
ERCC4, ERO1A, F2R, FADD, FCER1G, FCRL5, FGF2, FKBP1A, FKBP1B, FLCN, GPAM, HMGCR, HOXA5, HTR2A, HTR2B, HTR2C, IAPP, IBTK, ITPR1, KITLG, KLF13, LCK, LDB1, LMO2, MAFB,
MCOLN1, MIF, NDUFAF2, NOL3, NOS1, P2RX7, PIF1, PIM3, PKD2, PLCG2, PML, POT1, PRKCE, PTPRC, RYR1, RYR2, SPX, STAT5A, STAT5B, TERF1, TERF2, TERF2IP, TGFB1, TINF2, TNFAIP3,
TNFRSF11B, TPCN2, TRDN, TSC22D3, UCP2, UTS2, UTS2R, XCL1, XCR1

Set: negative regulation of homeostatic process
Any process that stops, prevents, or reduces the frequency, rate, or extent of a homeostatic process. (Gene Ontology, GO_0032845)
Link: http://amigo.geneontology.org/amigo/term/GO:0032845
